Organism: Homo sapiens
Source: miEAA, NPInter mature

microRNAs (48):
- hsa-miR-1-3p
- hsa-miR-1207-3p
- hsa-miR-1285-3p
- hsa-miR-1305
- hsa-miR-138-2-3p
- hsa-miR-151a-3p
- hsa-miR-1972
- hsa-miR-205-3p
- hsa-miR-2054
- hsa-miR-206
- hsa-miR-30a-3p
- hsa-miR-30d-3p
- hsa-miR-30e-3p
- hsa-miR-3121-3p
- hsa-miR-3123
- hsa-miR-3151-5p
- hsa-miR-3163
- hsa-miR-3192-5p
- hsa-miR-32-3p
- hsa-miR-369-3p
- hsa-miR-374a-3p
- hsa-miR-374b-3p
- hsa-miR-4261
- hsa-miR-4282
- hsa-miR-449c-3p
- hsa-miR-494-3p
- hsa-miR-548a-5p
- hsa-miR-548b-3p
- hsa-miR-548c-3p
- hsa-miR-548d-3p
- hsa-miR-548h-5p
- hsa-miR-548i
- hsa-miR-548j-5p
- hsa-miR-548n
- hsa-miR-548w
- hsa-miR-559
- hsa-miR-605-5p
- hsa-miR-612
- hsa-miR-613
- hsa-miR-633
- hsa-miR-642a-5p
- hsa-miR-654-3p
- hsa-miR-655-3p
- hsa-miR-659-3p
- hsa-miR-760
- hsa-miR-889-3p
- hsa-miR-891b
- hsa-miR-92a-2-5p

microRNA set: KCTD13
